GO term: adenine phosphoribosyltransferase activity
Species: Xenopus tropicalis
Database: Gene Ontology annotations
Description: Catalysis of the reaction: AMP + diphosphate = adenine + 5-phospho-alpha-D-ribose 1-diphosphate.
Identifier: GO:0003999
Parent terms: is a purine phosphoribosyltransferase activity
Aspect: molecular function
Evidence codes: IBA biological aspect of ancestor; IEA electronic annotation

Genes annotated directly (3):
- aprtl (adenine phosphoribosyltransferase like): enables, IEA; IBA
- aprt (adenine phosphoribosyltransferase): enables, IEA; IBA
- LOC100145149: enables, IBA
